Organism: Rattus norvegicus
Source: Enrichr library MoTrPAC 2023
Set type: genes responding to endurance training in rat tissues
Resource: https://motrpac-data.org/

Up-regulated or higher (63):
- LOC103690289
- Awat1 (acyl-CoA wax alcohol acyltransferase 1)
- Scn10a (sodium voltage-gated channel alpha subunit 10)
- AABR07012307.1
- Pnpla5 (patatin like domain 5, triacylglycerol lipase)
- Wnt3 (Wnt family member 3)
- Cers3 (ceramide synthase 3)
- LOC102552326
- Crct1 (cysteine-rich C-terminal 1)
- Adgrf4 (adhesion G protein-coupled receptor F4)
- Dsc1 (desmocollin 1)
- Aadacl4fm2 (AADACL4 family member 2)
- Serpinb12 (serpin family B member 12)
- Hal (histidine ammonia lyase)
- Ly6d (lymphocyte antigen 6 family member D)
- AABR07061005.2
- Lce1e (late cornified envelope 1E)
- LOC103695128
- LOC120100586 (late cornified envelope protein 1C-like)
- AABR07065651.6
- Dgat2l6 (diacylglycerol O-acyltransferase 2-like 6)
- Kprp (keratinocyte proline-rich protein)
- Cyp2j16 (cytochrome P450, family 2, subfamily j, polypeptide 16)
- AABR07065699.3
- Ctsz (cathepsin Z)
- Nccrp1 (NCCRP1, F-box associated domain containing)
- 4930438A08Rikl (RIKEN cDNA 4930438A08 gene like)
- Gzmfl1 (Granzyme F like 1)
- Abca12 (ATP binding cassette subfamily A member 12)
- Aox4 (aldehyde oxidase 4)
- AABR07060979.1
- Alox12b (arachidonate 12-lipoxygenase, 12R type)
- AABR07012329.1
- Them5 (thioesterase superfamily member 5)
- AABR07065823.2
- Hdac6 (histone deacetylase 6)
- AABR07013388.1
- AABR07060953.1
- AABR07042681.1
- Hsd3b2 (hydroxy-delta-5-steroid dehydrogenase, 3 beta- and steroid delta-isomerase 2)
- Tmem45a (transmembrane protein 45A)
- Aadacl2fm2 (AADACL2 family member 2)
- Aadacl4fm3 (AADACL4 family member 3)
- Trim67 (tripartite motif-containing 67)
- Igkv2-112l2 (immunoglobulin kappa variable 2-112 like 2)
- AABR07046657.1
- AABR07010747.1
- Mrgprb3l (MAS-related GPR, member B3 like)
- Serpina3a (serine (or cysteine) peptidase inhibitor, clade A, member 3A)
- Aadacl4 (arylacetamide deacetylase-like 4)
- Igkvl11 (immunoglobulin kappa variable like 11)
- Dbt (dihydrolipoamide branched chain transacylase E2)
- Slpi-ps2 (secretory leukocyte peptidase inhibitor, pseudogene 2)
- AABR07061001.1
- Zfp84 (zinc finger protein 84)
- Krtdap (keratinocyte differentiation associated protein)
- Lypd5 (Ly6/Plaur domain containing 5)
- 2310050C09RIK
- AABR07065705.5
- AABR07012325.1
- Aadacl2fm2l1 (AADACL2 family member 2 like 1)
- C18h5orf46 (similar to human chromosome 5 open reading frame 46)
- AABR07051548.2

Down-regulated or lower (10):
Senp1, Lmo3, Myot, Col23a1, Sema5a, Krt25, Egfl6, Akr1b10, Ltbp2, Fam131a

Set: T70-White-Adipose Male 4W
